# MED1 (Mediator complex subunit 1)

Organism: Drosophila melanogaster
Source: TFLink, small- and large-scale evidence

Targets (26):
Actbeta, anne, ATPsynbeta, CG11049-RE, CG11076, CG11093-RA, CG11360, CG31998, CG31998-RA, CG32017, CG33941, Crk, dati, ey, fd102C, fuss, Kif3C, myo, pan, Pur-alpha, Sox102F, sv, Tdg, Thd1-RA, toy,
zfh2
